GO0008420 ctd phosphatase activity
Homo sapiens, miEAA, miRWalk GO mature

microRNAs (16):
hsa-miR-7-5p, hsa-miR-183-5p, hsa-let-7d-5p, hsa-miR-375-3p, hsa-miR-615-3p, hsa-miR-744-5p, hsa-miR-215-5p, hsa-let-7a-5p, hsa-miR-125b-5p, hsa-miR-192-5p, hsa-miR-24-3p, hsa-miR-106b-5p, hsa-miR-335-5p, hsa-miR-193b-3p, hsa-miR-128-3p, hsa-miR-124-3p
